Disease: eating disorder
Species: Drosophila melanogaster
Database: Alliance of Genome Resources disease annotations
Description: A disease of mental health that is characterized by abnormal eating habits that may involve either insufficient or excessive food intake to the detriment of an individual's physical and emotional health.
Identifier: DOID:8670
Synonyms: appetite disorder; appetite disorders; Eating Disorders; Feeding and Eating Disorders; feeding disorder; feeding disorders
Parent terms: is a disease of mental health
Child terms with annotated genes: anorexia nervosa (8)
Evidence codes: IEA electronic annotation

Associated genes (3):
- Dop1R1 (Dopamine 1-like receptor 1): marker via orthology, IEA based on Drd1 (Rno)
- Dop2R (Dopamine 2-like receptor): marker via orthology, IEA based on Drd2 (Rno)
- HDAC4 (Histone deacetylase 4): implicated via orthology, IEA based on HDAC4 (Hsa), Hdac4 (Mmu)

Further genes annotated to more specific terms (8):
- Octbeta2R (Octopamine beta2 receptor)
- Octbeta1R (Octopamine beta1 receptor)
- atk (artichoke)
- CG42346 (uncharacterized protein)
- conv (convoluted)
- Octbeta3R (Octopamine beta3 receptor)
- CG18095 (uncharacterized protein)
- cDIP (Common Dpr-interacting protein)
